Organism: Homo sapiens
Source: miEAA, NPInter mature

microRNAs (6):
- hsa-miR-149-3p
- hsa-miR-193b-3p
- hsa-miR-202-3p
- hsa-miR-328-3p
- hsa-miR-339-5p
- hsa-miR-6893-3p

microRNA set: SLC39A5
